3-methylglutaconic aciduria type 3
Mus musculus, Rat Genome Database disease ontology annotations

A 3-methylglutaconic aciduria that has material basis in mutation in homozygous mutation in the OPA3 gene on chromosome 19q13.32.

Identifier: DOID:0110004
Synonyms: 3-methylglutaconic aciduria, type III; autosomal recessive optic atrophy plus syndrome; autosomal recessive optic atrophy type 3; Costeff optic atrophy syndrome; Costeff syndrome; infantile optic atrophy with chorea and spastic paraplegia
Parent terms: is a autosomal recessive disease; is a 3-methylglutaconic aciduria; is a choreatic disease; is a hereditary spastic paraplegia; is a optic atrophy
Evidence codes: IAGP association of genotype and phenotype; ISO sequence orthology

Genes annotated directly (2):
- Opa1 (OPA1, mitochondrial dynamin like GTPase): ISO from ClinVar PMID:11440988
- Opa3 (optic atrophy 3): IAGP from MouseDO; ISO from CTD; ISO from OMIM; 1 more
